Organism: Homo sapiens
Source: miEAA, NPInter mature

microRNAs (6):
- hsa-miR-513a-3p
- hsa-miR-6893-3p
- hsa-miR-10b-3p
- hsa-miR-202-3p
- hsa-miR-370-3p
- hsa-miR-3138

microRNA set: COL19A1
